Gene set: Yaba-like disease virus 139R protein (gene: 139R)
Species: Homo sapiens
Database: Enrichr library Virus-Host PPI P-HIPSTer 2020
Set type: human proteins that interact, or are predicted to interact, with a virus or viral protein
Resource: http://phipster.org/

Genes (18):
APP, BAG3, BAK1, BBC3, EP300, ESR1, GRB2, HSPA5, SMAD3, SRC, STAT1, STAT3, UBC, YWHAB, YWHAE, YWHAG, YWHAH, YWHAZ
